Organism: Homo sapiens
Source: DGIdb

Targets (6):
- ATXN2 (ataxin 2): DTC
- CYP1A2 (cytochrome P450 family 1 subfamily A member 2): DTC
- HTR2C (5-hydroxytryptamine receptor 2C): agonist; GuideToPharmacology
- HTR2A (5-hydroxytryptamine receptor 2A): agonist; GuideToPharmacology
- HTR2B (5-hydroxytryptamine receptor 2B): agonist; GuideToPharmacology
- CYP2D6 (cytochrome P450 family 2 subfamily D member 6 (gene/pseudogene)): DTC

Compound: VER-3323
